MP_DISORGANIZED_TESTIS_CORDS
Mus musculus, MSigDB 2026.2.Mm, Mammalian Phenotype Ontology

derangement of the pattern of the attachments derived from the primordial seminiferous cords that differentiate into seminiferous tubules in adolescence

Exact source: MP:0006419

Members (6):
- Foxc1 (forkhead box C1)
- Adgrg1 (adhesion G protein-coupled receptor G1)
- Tcf21 (transcription factor 21)
- Fgf9 (fibroblast growth factor 9)
- Nr0b1 (nuclear receptor subfamily 0, group B, member 1)
- Smad1 (SMAD family member 1)
